Structure: Dpp
Species: Caenorhabditis elegans
Database: WormBase anatomy annotations
Description: embryonic cell
Identifier: WBbt:0006199
Parent terms: is a embryonic cell

Genes expressed here (6):
- fkh-2 (Forkhead box protein fkh-2): WBPaper00004461
- hlh-1 (Myoblast determination protein 1 homolog): WBPaper00040986; WBPaper00031983
- hlh-2 (Helix-loop-helix protein hlh-2): WBPaper00002826
- hnd-1 (Hand transcription factor 1): WBPaper00006002
- pal-1 (Homeobox protein pal-1): WBPaper00040986; WBPaper00004499
- pes-1 (Forkhead box protein pes-1): WBPaper00040986; WBPaper00001926

Genes expressed here: WBPaper00040986 (20):
- skr-8 (Skp1-related protein)
- B0310.2 (C2H2-type domain-containing protein;Putative zinc finger protein B0310.2)
- nhr-2 (Nuclear hormone receptor family member nhr-2)
- F16B12.6 (DUF7747 domain-containing protein)
- die-1 (C2H2-type domain-containing protein)
- lsy-27 (Zinc finger protein lsy-27)
- tbx-11 (Putative T-box protein 11)
- hmg-1.2 (High mobility group protein 1.2)
- myrf-2 (Myelin regulatory factor homolog 2, N-terminal)
- ceh-21 (Homeobox protein ceh-21)
- nfyb-1 (Nuclear transcription factor Y subunit nfyb-1)
- lin-13 (Zinc finger protein lin-13)
- ZK185.1 (C2H2-type domain-containing protein;Coiled-coil domain-containing protein 52)
- sma-9 (Transcription factor sma-9)
- mml-1 (BHLH domain-containing protein;Protein WBSCR14 homolog)
- swsn-7 (ARID domain-containing protein;SWI/SNF chromatin remodeling complex subunit swsn-7)
- cdc-5L (Cell division cycle 5-like protein)
- nhr-49 (NR LBD domain-containing protein;Nuclear hormone receptor family member nhr-49)
- sea-1 (T-box transcription factor 18)
- saeg-2 (Suppressor of activated egl-4 protein 2)
